adaptive immune response based on somatic recombination of immune receptors built from immunoglobulin superfamily domains
Sus scrofa, Gene Ontology annotations

An immune response mediated by lymphocytes expressing specific receptors for antigen produced through a somatic diversification process that includes somatic recombination of germline gene segments encoding immunoglobulin superfamily domains. Recombined receptors for antigen encoded by immunoglobulin superfamily domains include T cell receptors and immunoglobulins (antibodies) produced by B cells. The first encounter with antigen elicits a primary immune response that is slow and not of great magnitude. T and B cells selected by antigen become activated and undergo clonal expansion. A fraction of antigen-reactive T and B cells become memory cells, whereas others differentiate into effector cells. The memory cells generated during the primary response enable a much faster and stronger secondary immune response upon subsequent exposures to the same antigen (immunological memory). An example of this is the adaptive immune response found in Mus musculus.

Identifier: GO:0002460
Parent terms: is a adaptive immune response
Child terms with annotated genes: T cell mediated immunity (19); tolerance induction dependent upon immune response (2); germinal center formation (3); B cell mediated immunity (58); T-helper 1 type immune response (9); T-helper 17 type immune response (11); adaptive immune memory response involving T cells and B cells (1); primary adaptive immune response involving T cells and B cells (1)
Aspect: biological process
Evidence codes: IEA electronic annotation

Genes annotated directly (1):
- TGFB1 (transforming growth factor beta 1): involved in, IEA

Further genes annotated to more specific terms (97):
- A0A0A0MY58
- A0A286ZIM1
- A0A286ZJL9
- A0A286ZJZ7
- A0A286ZSX6
- A0A287AP28
- A0A287BA94
- A0A287BAB3
- A0A287BLF6
- A0A287BRE1
- A0A5G2QXT5
- A0A8W4F6L3
- A0A8W4F7N5
- A0A8W4F807
- A0A8W4F8U6
- A0A8W4FA34
- A0A8W4FC15
- A0A8W4FC67
- A0A8W4FDG3
- A0A8W4FEK6
- A0A8W4FEL9
- A0A8W4FGI9
- A0A8W4FGK7
- A0A8W4FHQ3
- A0A8W4FI53
- A0A8W4FJA1
- A0A8W4FMG3
- A0A8W4FMI6
- A0A8W4FQ38
- ADAM17 (ADAM metallopeptidase domain 17)
- AIRE (autoimmune regulator)
- BACH2 (BTB domain and CNC homolog 2)
- BATF (basic leucine zipper ATF-like transcription factor)
- C1QA (complement C1q A chain)
- C1QC (complement C1q C chain)
- C1S (complement C1s)
- C3 (complement C3)
- C5 (complement C5)
- CD19 (CD19 molecule)
- CD40 (CD40 molecule)
- CD46 (CD46 molecule)
- CD70 (CD70 molecule)
- CD81 (CD81 molecule)
- CD8A (CD8 subunit alpha)
- CSF2RB (colony stimulating factor 2 receptor subunit beta)
- CTSC (cathepsin C)
- CTSH (cathepsin H)
- EMP2 (epithelial membrane protein 2)
- ENTPD7 (ectonucleoside triphosphate diphosphohydrolase 7)
- EXOSC3 (exosome component 3)
- EXOSC6 (exosome component 6)
- F1S342
- FCER1A (Fc epsilon receptor Ia)
- FCGR1A (Fc gamma receptor Ia)
- FCGR3A (Fc gamma receptor IIIa)
- FCRLB (Fc receptor like B)
- HSPD1 (heat shock protein family D (Hsp60) member 1)
- IGHM
- IGLL1 (immunoglobulin lambda like polypeptide 1)
- IL10 (interleukin 10)
- IL18 (interleukin 18)
- IL2RB (interleukin 2 receptor subunit beta)
- IL6 (interleukin 6)
- IL6R (interleukin 6 receptor)
- IL9R (interleukin 9 receptor)
- IRF4 (interferon regulatory factor 4)
- JAG1 (jagged canonical Notch ligand 1)
- K7GLM8
- KLHL6 (kelch like family member 6)
- LOC100125542 (immunoglobulin heavy variable 3-23)
- LOC100736569 (membrane cofactor protein)
- LOC110260307
- LY9 (lymphocyte antigen 9)
- MEF2C (myocyte enhancer factor 2C)
- MSH2 (mutS homolog 2)
- MTOR (mechanistic target of rapamycin kinase)
- MYO1G (myosin IG)
- NFKBIZ (NFKB inhibitor zeta)
- NOTCH1 (notch receptor 1)
- P01846
- PCYT1A (phosphate cytidylyltransferase 1A, choline)
- PHB1 (prohibitin 1)
- PRF1 (perforin 1)
- RNF121 (ring finger protein 121)
- RNF8 (ring finger protein 8)
- SANBR (SANT and BTB domain regulator of CSR)
- SEMA4A (semaphorin 4A)
- SLAMF6 (SLAM family member 6)
- SPN (sialophorin)
- STAT3 (signal transducer and activator of transcription 3)
- STX11 (syntaxin 11)
- STXBP2 (syntaxin binding protein 2)
- TBX21 (T-box transcription factor 21)
- TMEM98 (transmembrane protein 98)
- VAMP8 (vesicle associated membrane protein 8)
- ZBTB46 (zinc finger and BTB domain containing 46)
- ZP3 (zona pellucida glycoprotein 3)
